limb development
Rattus norvegicus, Gene Ontology annotations

The process whose specific outcome is the progression of a limb over time, from its formation to the mature structure. A limb is an appendage of an animal used for locomotion or grasping. Examples include legs, arms or some types of fin.

Identifier: GO:0060173
Synonyms: paired limb/fin development
Parent terms: is a appendage development
Child terms with annotated genes: limb morphogenesis (183); nail development (10); deltoid tuberosity development (3); limb epidermis development (2)
Aspect: biological process
Evidence codes: IEA electronic annotation; IEP expression pattern; ISO sequence orthology; ISS sequence or structural similarity

Genes annotated directly (6):
- Pam (peptidylglycine alpha-amidating monooxygenase): involved in, IEP PMID:9441675
- Rarg (retinoic acid receptor, gamma): acts upstream of or within, ISO | involved in, IEA; ISO
- Rara (retinoic acid receptor, alpha): acts upstream of or within, ISO | involved in, IEA
- Map3k20 (mitogen-activated protein kinase kinase kinase 20): acts upstream of or within, ISO | involved in, IEA; ISO
- Comp (cartilage oligomeric matrix protein): acts upstream of or within, ISO | involved in, ISO
- Intu (inturned planar cell polarity protein): involved in, ISS; ISO

Genes annotated directly: involved in, IEA; ISO (8):
Lrp4, Kremen2, Rspo2, Chd7, Wnt7a, Gli3, Sall1, Smoc1

Genes annotated directly: acts upstream of or within, ISO (34):
- Ark2c (arkadia (RNF111) C-terminal like ring finger ubiquitin ligase 2C)
- B3glct (beta 3-glucosyltransferase)
- B4galnt1 (beta-1,4-N-acetyl-galactosaminyl transferase 1)
- Bbs7 (Bardet-Biedl syndrome 7)
- Bmpr2 (bone morphogenetic protein receptor type 2)
- Cplane2 (ciliogenesis and planar polarity effector complex subunit 2)
- Ctnnb1 (catenin beta 1)
- Dmd (dystrophin)
- En1 (engrailed homeobox 1)
- Fbxw4 (F-box and WD repeat domain containing 4)
- Fgf10 (fibroblast growth factor 10)
- Fmn1 (formin 1)
- Galnt3 (polypeptide N-acetylgalactosaminyltransferase 3)
- Ift172 (intraflagellar transport 172)
- Ift80 (intraflagellar transport 80)
- Ift88 (intraflagellar transport 88)
- Irf6 (interferon regulatory factor 6)
- Large1 (LARGE xylosyl- and glucuronyltransferase 1)
- Med31 (mediator complex subunit 31)
- Megf8 (multiple EGF-like-domains 8)
- Meox2 (mesenchyme homeobox 2)
- Mir124-1 (microRNA 124-1)
- Mir124-2 (microRNA 124-2)
- Mir124-3 (microRNA 124-3)
- Naglu (N-acetyl-alpha-glucosaminidase)
- Rax (retina and anterior neural fold homeobox)
- Rc3h2 (ring finger and CCCH-type domains 2)
- Shh (sonic hedgehog signaling molecule)
- Slc39a1 (solute carrier family 39 member 1)
- Slc39a3 (solute carrier family 39 member 3)
- Slc7a11 (solute carrier family 7 member 11)
- Spg21 (SPG21 abhydrolase domain containing, maspardin)
- Tulp3 (TUB like protein 3)
- Wnt3 (Wnt family member 3)

Genes annotated directly: involved in, ISO (11):
Nog, Dkk1, Fermt2, Ift122, Npr2, Grem1, Gpr161, Taf10, Vps54, Kremen1, Prickle1

Genes annotated directly: involved in, IEA (4):
Hoxa13, Hoxd12, Hoxc13, Rarb

Further genes annotated to more specific terms (160):
Acd, Aff3, Aldh1a2, Alx1, Alx3, Alx4, Asph, Atrx, B9d1, Bak1, Bax, Bcl2l11, Bmp4, Bmp7, Bmpr1a, Bpnt2, C2cd3, Cacna1c, Chst11, Cibar1, Cnpy4, Col2a1, Col3a1, Col6a1, Cplane1,
Crabp2, Cyp26b1, Dicer1, Dlx5, Dlx6, Dync2h1, Ece1, Enpp1, Errfi1, Evx2, Ext1, Fbn2, Fgf4, Fgf8, Fgf9, Fgfr1, Fgfr2, Flvcr1, Foxn1, Fras1, Frem2, Fuz, Fzd6, Gas1, Gdf5,
Gja1, Gja5, Gli2, Gna12, Gnaq, Gnas, Gpc3, Grhl2, Hand2, Hdac1, Hdac2, Hnf1a, Hoxa10, Hoxa11, Hoxa9, Hoxc10, Hoxc11, Hoxd10, Hoxd11, Hoxd13, Hoxd9, Idua, Ift140, Ift52, Ift54,
Ihh, Iqce, Itga6, Itgb4, Jag2, Kdf1, Lef1, Lmbr1, Lmx1b, Lnpk, Lrp5, Lrp6, Mbnl1, Mecom, Med1, Mir23a, Mks1, Mmp13, Mosmo, Msx1, Msx2, Mustn1, Mycn, Nfia, Nipbl,
Notch1, Notch2, Osr1, Osr2, Pbx1, Pbx2, Pcnt, Pcsk5, Pias4, Pitx1, Pitx2, Pkdcc, Plxna2, Prkab1, Prrx1, Prrx2, Psen1, Psen2, Ptch1, Rab23, Rdh10, Reck, Ror2, Rpgrip1l, Rspo4,
Runx2, Sall3, Sall4, Scx, Sema3c, Sfrp2, Shox2, Sik3, Ski, Smad4, Smarca4, Sox9, Sp8, Sp9, Sulf1, Tbc1d32, Tbx2, Tbx3, Tbx4, Tbx5, Tfap2a, Tfap2b, Tgfb2, Tmem107, Tmem231,
Tp63, Ttbk2, Twist1, Wdpcp, Wdr19, Wnt5a, Wnt9a, Zbtb16, Zfp219, Zic3
